Organism: Canis lupus familiaris
Source: Gene Ontology annotations
Aspect: molecular function
Evidence codes: IBA biological aspect of ancestor

Genes annotated directly: enables, IBA (4):
STXBP2, STXBP3, UNC13A, UNC13C

GO term: syntaxin-1 binding
Binding to a syntaxin-1 SNAP receptor.
Identifier: GO:0017075
Parent terms: is a syntaxin binding
